Chenodeoxycholic acid disulfate
Homo sapiens, Harmonizome dataset HMDB Metabolites of Enzymes

Link: http://www.hmdb.ca/metabolites/HMDB00545
Set type: metabolite
Association: protein-metabolite associations by manual literature curation
Measurement: association by literature curation

Genes (9):
ABCB11, ABCC3, FABP6, SLC10A1, SLC10A2, SLCO1A2, SLCO1B1, SLCO1B3, SLCO4A1
